microRNA set: phosphoribosylformylglycinamidine synthase activity (GO:0004642)
Species: Mus musculus
Database: miEAA, GO Annotations indirect mature

microRNAs (17):
- mmu-miR-362-3p
- mmu-miR-665-3p
- mmu-miR-329-3p
- mmu-miR-1946a
- mmu-miR-298-5p
- mmu-miR-363-5p
- mmu-miR-532-5p
- mmu-miR-876-5p
- mmu-miR-3089-5p
- mmu-miR-466f-3p
- mmu-miR-511-5p
- mmu-miR-709
- mmu-miR-1195
- mmu-miR-466i-3p
- mmu-miR-467f
- mmu-miR-1199-5p
- mmu-miR-546
